PMC3031560__F5
Homo sapiens, Harmonizome dataset PFOCR Pathway Figure Associations 2024

Identification of Novel Molecular Targets for Endometrial Cancer Using a Drill-Down LC-MS/MS Approach with iTRAQ (Pathway Figure Optical Character Recognition, )

Study: PMC3031560
Link: https://pfocr.wikipathways.org/figures/PMC3031560__F5.html
Set type: pathway
Association: protein-pathway associations extracted from figures in published literature
Measurement: association by literature curation

Genes (8):
- AHSG (alpha 2-HS glycoprotein)
- APOA2 (apolipoprotein A2)
- APOH (apolipoprotein H)
- DBI (diazepam binding inhibitor, acyl-CoA binding protein)
- FGA (fibrinogen alpha chain)
- FGB (fibrinogen beta chain)
- HNRNPK (heterogeneous nuclear ribonucleoprotein K)
- SFRP4 (secreted frizzled related protein 4)
